# primary localized cutaneous amyloidosis 3

Organism: Mus musculus
Source: Alliance of Genome Resources disease annotations
Evidence codes: IEA electronic annotation

A primary cutaneous amyloidosis that is characterized by deposits of keratinocyte-derived amyloid in the skin and that has material basis in homozygous or compound heterozygous mutation in the GPNMB gene on chromosome 7p15. Onset occurs before puberty and involves macular or reticulate hyperpigmentation admixed with symmetrically distributed guttate hypopigmented and hyperpigmented lesions.

Associated genes (1):
- Gpnmb (glycoprotein (transmembrane) nmb): implicated via orthology, IEA based on GPNMB (Hsa)

Identifier: DOID:0080932
Synonyms: ACD; amyloidosis cutis dyschromica; GPNMB-related condition; PLCA3
Parent terms: is a primary cutaneous amyloidosis
